Set: microbody membrane
Species: Homo sapiens
Database: Harmonizome dataset COMPARTMENTS Curated Protein Localization Evidence Scores
Description: The lipid bilayer surrounding a microbody. (Gene Ontology, GO_0031903)
Set type: cellular component
Association: protein-cellular component associations by integrating evidence from manual literature curation
Measurement: association by literature curation

Genes (47):
- PNPLA8 (patatin like domain 8, phospholipase A2)
- PGAM5 (PGAM family member 5, mitochondrial serine/threonine protein phosphatase)
- PEX16 (peroxisomal biogenesis factor 16)
- PEX14 (peroxisomal biogenesis factor 14)
- PEX13 (peroxisomal biogenesis factor 13)
- PEX10 (peroxisomal biogenesis factor 10)
- PEX19 (peroxisomal biogenesis factor 19)
- TTC1 (tetratricopeptide repeat domain 1)
- MAP2K2 (mitogen-activated protein kinase kinase 2)
- HMGCR (3-hydroxy-3-methylglutaryl-CoA reductase)
- IMPDH2 (inosine monophosphate dehydrogenase 2)
- PEX1 (peroxisomal biogenesis factor 1)
- CNOT1 (CCR4-NOT transcription complex subunit 1)
- FAR1 (fatty acyl-CoA reductase 1)
- DAO (D-amino acid oxidase)
- SLC25A17 (solute carrier family 25 member 17)
- PEX6 (peroxisomal biogenesis factor 6)
- PEX5 (peroxisomal biogenesis factor 5)
- PEX2 (peroxisomal biogenesis factor 2)
- PEX3 (peroxisomal biogenesis factor 3)
- DHRS4 (dehydrogenase/reductase 4)
- MAVS (mitochondrial antiviral signaling protein)
- GNPAT (glyceronephosphate O-acyltransferase)
- ATAD1 (ATPase family AAA domain containing 1)
- MPV17L (MPV17 mitochondrial inner membrane protein like)
- PXMP4 (peroxisomal membrane protein 4)
- FIS1 (fission, mitochondrial 1)
- PEX12 (peroxisomal biogenesis factor 12)
- HSD17B4 (hydroxysteroid 17-beta dehydrogenase 4)
- PEX11G (peroxisomal biogenesis factor 11 gamma)
- SLC27A2 (solute carrier family 27 member 2)
- RAB8B (RAB8B, member RAS oncogene family)
- ABCD4 (ATP binding cassette subfamily D member 4)
- ABCD2 (ATP binding cassette subfamily D member 2)
- AGPS (alkylglycerone phosphate synthase)
- ABCD3 (ATP binding cassette subfamily D member 3)
- ABCD1 (ATP binding cassette subfamily D member 1)
- PEX11B (peroxisomal biogenesis factor 11 beta)
- PEX11A (peroxisomal biogenesis factor 11 alpha)
- MGST1 (microsomal glutathione S-transferase 1)
- PECR (peroxisomal trans-2-enoyl-CoA reductase)
- CAT (catalase)
- PEX5L (peroxisomal biogenesis factor 5 like)
- ACSL1 (acyl-CoA synthetase long chain family member 1)
- ACOX1 (acyl-CoA oxidase 1)
- PEX26 (peroxisomal biogenesis factor 26)
- DECR2 (2,4-dienoyl-CoA reductase 2)
